# decreased pigmentation in the whole organism

Organism: Xenopus tropicalis
Source: Xenbase phenotype annotations

Decreased or loss of pigmentation of whole organism.

Genes whose perturbation gives this phenotype (2):
- hps6 (HPS6, biogenesis of lysosomal organelles complex 2 subunit 3): DNA injection PMID:27595926; TALEN PMID:27595926
- tyr (tyrosinase): CRISPR PMID:24401372

Identifier: XPO:0103927
Synonyms: loss of pigment in the whole organism; whole organism hypopigmentation
